Organism: Homo sapiens
Source: Rat Genome Database disease ontology annotations
Evidence codes: EXP inferred from experiment; IAGP association of genotype and phenotype

Genes annotated directly (1):
- JAK3 (Janus kinase 3): EXP from CTD; IAGP from ClinVar; IAGP from OMIM; 10 more

Disease: Severe Combined Immunodeficiency, Autosomal Recessive, T Cell-Negative, B Cell-Positive, NK Cell-Negative
Identifier: DOID:9003214
Synonyms: JAK3-RELATED CONDITION; SCID, autosomal recessive, T-negative/B-positive type; SCID, T Cell-Negative, B Cell-Positive, NK Cell-Negative; T-B+ SEVERE COMBINED IMMUNODEFICIENCY DUE TO JAK3 DEFICIENCY
Parent terms: is a severe combined immunodeficiency
